Organism: Homo sapiens
Source: DSigDB
Evidence: approved drug, ChEMBL activity

Targets (1):
- GMNN (geminin DNA replication inhibitor): Potency 33498.3 nM

Compound: Carphenazine
